# KMH2

Organism: Homo sapiens
Source: Harmonizome dataset CCLE Cell Line Gene Expression Profiles
Set type: cell line
Association: gene-cell line associations by differential expression of gene across cell lines
Measurement: gene expression by microarray

Human Hodgkin lymphoma cell line, established from the pleural effusion of a 37-year-old man with Hodgkin lymphoma (mixed cellularity progressing to lymphocyte depletion; stage IV at relapse) in 1974. (BRENDA Tissue and Enzyme Source Ontology, BTO_0004972)

High expression (717):
AXDND1, C4orf54, MAGEB1, SLC22A1, ACKR5, ARMC12, POU3F4, GRK4, C7orf33, MMP12, CES5A, FHAD1, ADAMDEC1, UPB1, EIF2D, TRAPPC12, DDX59, MAGI1, DDX19A, NOM1, RPL35A, CAMKK2, DDHD1, DHX38, NIP7,
ABCF2, CYB5R2, KDM2B, EXOG, AARS1, RIOK1, GEMIN8, VPS4A, FEN1, RPS27A, FOXN3, DKFZp434L192, MED13L, IFNA21, PSMD7, NEK9, IST1, ZNF746, PAPOLG, PASK, NUB1, NLRP5, LY75, QTRT1, KCND1,
ABRAXAS2, BUB3, PPP1R15B, LHFPL3, NRXN1, TNFRSF9, CCDC172, ZNF385C, LINC00515, ADAM18, CCL5, YJEFN3, OR51B2, NCK2, DHRS7, CANX, RANBP10, HMGCS1, TMEM266, TAS2R4, ADM5, CD83, HUS1B, WDR48, AGBL2,
PAXIP1, TBC1D2B, KMT2C, HERC1, SMU1, GCN1, ZNF212, ECM2, TRAF3, BTBD1, KCNE2, TFEC, FMNL3, TAF1, FOXR2, PAK1IP1, PPTC7, GNL3L, IL21R, PRG4, IL12B, INSYN2A, PTPRN2, SLC25A53, BCL2A1,
ZFHX3, SEC61A2, JDP2, E2F4, DPY19L2, C10orf88, EIF2S3, NEDD1, IL17B, YJU2, LRRTM4, MAGEB2, GRIK1-AS2, HUWE1, PTPN3, RAPGEF1, PPM1A, PDCD7, RANBP17, ATF5, ADORA2A, RFWD3, CST11, LMBR1, CR2,
LOC100505474, CNPY1, PPDPFL, CPA5, SPIC, SLC35F4, DPYS, FARS2, CACNB2, CHTF8, TIPRL, WSCD2, OR51B6, SLC39A9, GRIN2C, PRRC2C, JADE3, NFKB2, CIAO1, JAK3, ZP4, POLA1, SNRPE, KIF6, C1orf54,
KLHL12, GRIN2B, CDC42, SENP1, NEMP1, MAPK1IP1L, PPP3R1, PYCR2, PRPS2, SNTG2, EBI3, FRMD7, LRRC47, RGS14, RSPH1, ERC2, NOB1, NLRP14, INSIG1, HMG20A, UBE2N, DNAJB6, SIRT1, UBE2D3, SRSF7,
SUDS3, SLC39A11, MAGEA4, PRRT2, IL18R1, DRC9, WRAP73, RIF1, LSP1, ZNF169, TRMT13, KLHL8, ADAD1, EEF1AKMT2, CWC22, NRG2, GKN1, CAMSAP2, FAM151A, ANAPC5, URB2, SLC2A13, SF3B2, OR51B5, GPR75,
ZRANB1, SPPL3, PDZD9, LOC100506548, SSX5, MSRA, YLPM1, KLF11, STAMBP, SLC5A7, DENND11, MIR3682, CC2D2B, NECAP2, MYO3B, TNFRSF4, LTA, FDXR, LDB2, PLXNC1, TAF1L, TMOD4, PTCH2, FABP6, EZH2,
OTULIN, NFKB1, NPAS3, CXCL11, ICAM1, FBXL7, MSR1, TAS2R5, GHITM, SEPTIN8, SHANK2-AS3, PDE4B, PPM1F, GORAB, FKSG29, LINC00597, PABPC1L2B, CXCL10, PLAA, GRID1, FLVCR1, SCN11A, YY2, DNAJB5, AP1AR,
OR51I1, ZC3H12C, SF3B3, NSUN4, TET3, NAV2-AS4, LARP4B, TEX19, SSX1, ZNF280B, CYP2C19, EEF1A1, RPLP2, UBE2G2, EPS15, CIAO2B, PIK3CA, ENTHD1, ANKRD30A, FCGBP, HBE1, OTP, EEF2K, HLA-DRB6, CUL1,
CCDC28B, ZNF81, NUP153, COQ5, LINC00550, KRABD3, NCAPG2, NAV1, LRPPRC, TRIM66, IRF2BPL, AOC3, NLRP1, FHOD1, LINC02860, ANGEL2, IFNW1, EXO1, AOC2, ST20, ZNF282, CSMD1, CX3CL1, GPR55, ILDR2,
ASB3, GABRG3, RORA, OR51B4, TNF, CBX5, LOC100271832, SCN2A, SART3, PLA2G2D, MARS1, FTH1, TSPOAP1, FDPS, DNAJA1, UBE2L3, CHUK, ZNF41, SDAD1, CARS1, PDK3, EXOSC6, OR11A1, DENND5A, ZC3H7A,
BATF, TNIP2, SRSF9, INSL6, ZNF804B, TMEM18, RPL22, PSME4, LOC441204, SORCS3, WNT5A, NSMCE4A, REL, ADIPOR1, CHRNA6, SAR1A, UBE2R2, SFXN1, MAPK1, RELB, THRSP, DOCK2, KRTAP9-4, LOC100507194, GPATCH2L,
LRRC4C, ZNF215, RCC2, FOXP2, MDM4, ZNF280C, DHODH, CPNE4, CLIC2, ATP2A1, KLHL20, HOXC11, CLEC16A, ZBTB32, MARK3, PRKN, SPMAP2, ZPBP2, FAM149B1, UBE3C, NUP210L, PLAC1, PPM1K, TOP3B, FERMT3,
KDM5C, TSPYL6, OLA1, SQLE, ANKRD34C, RBM11, POLR1B, PARM1, CCL17, GALM, DDX18, RAB29, FLOT2, SLC25A12, MAP3K9, TMEM212, TP53BP2, TPO, EIF3H, TMEM130, BMAL1, RAB9A, SLC41A1, RRP12, GPR84,
PLRG1, C12orf43, TOPORS, EXOSC2, ADAMTS17, ERCC4, WDR17, TBX5, CACNG3, RNF144B, CD4, PIWIL1, TMUB1, THUMPD1, ZNF281, LOC100505564, LINC00173, RBM3, DNHD1, UBASH3A, DNAI3, IL21, CFAP47, ELK4, ATP6V0A2,
DNAJC14, DMRT1, PURA, GALNT17, NCF2, IRF4, CCDC50, CSF1R, EPRS1, LIPI, EOMES, MOSPD2, DNAAF2, ERH, KNOP1, SART1, ADAM21, MKLN1, C12orf57, HJV, AHSA1, CPXCR1, HECW1, SERPINA6, MSH6,
IL10RA, SLC16A9, COQ8A, MLLT3, OTX2, FBXO21, EML5, LOC440704, MAGEA10, ST8SIA1, MC3R, ITSN2, SCTR, MTA1, CXorf65, XRCC2, TBL1X, AGAP3, SNCAIP, HLA-DRB1, DENND4A, ATAD1, CLIP2, RIPK1, LOC100130331,
URB1, TRDV3, IL1R2, TAPBP, CBARP, UTP4, EXOC2, TNFSF14, VASH2, DDX50, RANBP3L, MYBPC1, LINC00488, PAGE4, SNRNP48, BATF3, PPM1B, NOC3L, TRAF1, COL22A1, UST, HARS1, ISG20L2, TUBAL3, WDR26,
TECPR2, AIMP1, MCUR1, TXNL4B, GCFC2, TRPM7, RAB39B, AP1G1, RPS6KC1, GNL1, VRK1, IL4I1, DGUOK, LRRC4B, DPP6, UTS2B, NLRP4, HRK, PDE9A, DNAJC5B, IPO9, ST3GAL2, PIGY, TNKS2, NUCKS1,
RBBP5, LOC100506431, SMARCA2, GLI3, TYK2, CYP1A2, ANXA7, TRH, RPP30, SLC35B4, BTG1, WNT10A, DGKG, ADA2, GAR1, THAP11, STMN4, OR10A5, HIVEP1, SOCS1, LOC100506457, TRIM44, ENTPD1, TXLNG, SRBD1,
DDX21, PROX2, TKFC, KCNK10, RGS1, KCNA1, AMPD3, LIPJ, DMXL2, FCGR2B, DAPP1, GLG1, HLA-DRA, ZIC3, DNM3OS, MTX2, CAAP1, PDPR, IDI1, NEURL3, UBE2T, GATC, ERC2-IT1, LOC286370, ARHGAP19,
CLCN6, WFDC5, YBEY, PHLPP2, LOC100506585, JPH4, TNFRSF8, PYROXD2, GUCA1B, JMY, KAZN, PCNX1, MTTP, ANO9, CDC14C, FAS, CEP104, AACSP1, GPLD1, SCYL3, CHRNB3, ATAD3B, PIK3R5, FSIP1, PPA1,
C1orf87, P2RX4, DCAF5, LINC02880, SRP19, HSPA6, BTG4, ANKRD17, TSNAX, UNC119, THEMIS, TMEM170B, CLTA, PIEZO1, HBG2, FSAF1, PUM3, UBE3B, RBM33, CASP2, TNKS, FNBP1, WDHD1, STK17B, SYNE3,
CNTNAP1, CIRSR, KCNQ1, EXTL2, SLIT1, ATL2, SLC24A4, BTF3, IFNA10, RHBDL1, IL23R, VIPAS39, LOC100507330, KCNN1, GRIA4, PLEK, EN1, OTX2-AS1, BRAP, MOB3B, ATP6V1E2, PAX4, ATF3, CCR7, NACA,
BNIP2, CD80, MFHAS1, DHRS2, METTL14, BBS4, PDP2, ERI2, GPR65, SEPTIN11, LOC100507560, CLSPN, CPXM2, SPARCL1, LINC00158, PIK3CD, CD70, GJD4, LYRM4, MAX, CDCA4, ARIH1, MAGEA1, AKT3, BCAS3,
ST7-OT4, ACHE, JUNB, EDRF1, LOC100506258, ZBTB6, EIF3G, TPH2, UBR7, POU3F1, MMAB, GIMAP4, PTER, IL18RAP, IFNA16, PASD1, INIP, NEBL, NSMCE1, TNFAIP8, CTR9, CFAP91, EGFLAM, INTS11, TLK1,
NRXN2, FOXN2, BLOC1S2, TNFSF13B, LONP1, RASSF4, SMAP2, MIR155HG, NTRK2, LRRC49, NAP1L1, SULT1C2, TMEM268, ZBTB39, RNFT2, APTX, NPIPB15

Low expression (413):
ALG9, VPS35, COPS5, ZNF461, UFSP2, AP5S1, ITFG1, TCTN2, TMEM141, ZMAT2, B3GALT6, ABHD5, UMPS, UBXN11, PIGT, SUGT1P1, C6orf47, IAH1, GOLGA5, ZNF629, ZDHHC6, USP11, QTRT2, NDUFB4, VTI1A,
CHMP6, ZNF182, PDLIM1, MKKS, GNG13, TIMMDC1, ZNF473CR, ZNF280D, C20orf144, DAGLB, GOLGB1, PHF7, DLGAP4, KAT14, VWA7, ZNF576, BID, MRPL36, TM9SF1, PSMD8, CENPB, LZTFL1, ITM2B, GPAA1, SRRD,
TCTA, RPL3L, FAAP100, POLR3H, SAYSD1, KRTAP4-8, UBE2Q2, DMRTA1, GLYCTK, G2E3, ZNF503, KLHDC10, MPND, TIGD5, CFAP184, RNF170, ATP6V1C1, MFSD1, ARFRP1, GOSR2, CORO1B, ALKBH3, MRPL14, MRPL22, ATPAF1,
HUS1, ATP6V1F, TOM1, DBNL, CLN8, TARBP2, LTBP3, CDC16, SCOC, N4BP1, INAFM1, ASB13, ARF5, FAM162A, PLEKHG3, PEX7, RAB4A, KPNA1, ABO, WNT8A, ZNF266, RTL8A, TPM1, CHLSN, SLX4IP,
ZNF74, CPNE1, ZNF559, LHX3, SPATA33, NUDT16L1, HSPB2, VPS25, DDRGK1, SLC35A5, FRG1, DRC4, WDR5B, CNEP1R1, UBE2H, ZNF224, S100A6, GFOD3P, CSTF1, ABHD8, ZSWIM1, TFIP11, ZNF558, PLEKHN1, GUCA2B,
CRY1, CD180, CHFR, CABLES1, FBXO25, ALG1, HEATR3, TMEM234, ZNF765, ATG3, TMEM256, ANKRD19P, CYB5D2, RMP64, TXNRD3, MIR3936HG, RABL3, MAFG-AS1, CARD18, TXNIP, RBM28, TP53INP2, LONP2, RSPH14, SIAH1,
CCM2, SEC14L4, TSPO, C14orf119, DYNC2I2, ABHD16B, NUDCD2, COQ2, COA3, RHBDD3, HSD17B12, DLG5, CLDND2, CSNK1A1P1, GTPBP6, NUDT19, ARPC4, TRIQK, GPD2, ROGDI, PALM, MAGIX, MTCH1, CYB5D1, ODF2L,
ZNF331, ANKRD1, TEAD4, DCAF11, VANGL1, EDF1, ACP2, EXOC7, GLRX3, DRC12, SOCS6, PRL, PAPPA2, CTDSPL, KDM5B, GGCX, TPCN2, RUSC1, RNF167, RNF151, SEMA3D, ITGB5, SUSD1, RNF26, ZNF365,
DOCK5, CACNA1F, DNTTIP1, MAJIN, AP4M1, DTX3L, NDUFA9, MTSS2, LGR4, NDUFC2, RTF2, LRRC45, YES1, BLVRA, FNDC3A, LZTS2, MNS1, CPZ, RAB40B, ZNF512B, ZC3HC1, LINC02878, CD177, TMUB2, USHBP1,
ERICH6, PXMP4, BST1, ZNF283, PHKA1, SLC25A11, NPTXR, SELENON, MUC12, STK25, GSS, POLR1C, PYCR3, BORCS8, RRP15, ZGPAT, AP4S1, IFT52, PEX39, HBP1, ABHD12, LRFN4, KANSL1L, CALB2, TRPT1,
ZNF264, PKD2L1, WNT2B, LOC100506870, KCNJ5-AS1, LGALS8, MAB21L4, TSC22D1-AS1, OSCP1, ZNF621, CFL2, HCG18, ULBP3, DUSP19, TIMM13, NECAB3, ACSS2, CBY2, MIX23, SOX4, TTYH1, ZNRF3, PHKG1, TMEM217, GCDH,
PNKP, INTS8, NUDT18, SH3YL1, ZNF77, USP40, CHMP1B, PLCH2, ZNF436-AS1, ZNF816, MMP15, ADRA2B, LPCAT3, ANGPTL6, ARRDC1-AS1, DRC8, BCAR1, NDUFV3, WFS1, HIPK2, ZNF440, MAPK8IP1, YIPF3, DYNLRB1, SCAND1,
CNNM1, ACTR1A, ZNF565, ANKRD50, MUC16, FAM89B, CDC42EP4, GTF2IRD1, MMUT, CEBPD, PLEKHM1, DNAJC30, RAVER2, SNX9, FBXO36, SLC4A3, SLC25A24, ADA, TTC39C, TAS2R3, SLC44A2, UPP1, TBC1D17, WFDC8, CTSV,
TNPO3, SLC30A4, HOXD9, G6PC3, NDUFAF5, ENC1, LOC100129361, SYNJ2, ZNF586, BBS2, SEC22A, VAPA, ITGAE, DUSP23, ZNF518B, BPIFB2, POMGNT2, PADI2, TRAF3IP2, DNAL4, VASP, DYNLT3, DERL3, SMIM20, LRP6,
RTL8C, IMPDH1, SLC45A1, TBC1D20, TMEM107, TEKT3, ZNF341, KRT83, TTC7B, DEDD2, FADD, TMEM255B, RBM7, RPS6KB2, PRDX2, SLC20A2, EFHC1, CERS6, PIMREG, DNAAF9, ZMYND8, CAPNS1, SLC38A7, PPP1R37, HEBP2,
PSRC1, ZNF391, ABHD10, TRIOBP, TUBG2, SPEF1, EMC3, ADGRB1, SLC36A4, PRXL2A, FAM238C, KIZ, HSPG2, CHTF18, SCRN2, ARMCX5, PELI3, ZNF718, CTSA, GTPBP8, ASL, TRIP4, FAM209B, NEURL2, ZFAND2A,
NCOA6, CTPS2, SORBS3, UBAC2-AS1, CPNE5, DOC2A, CD2AP, TSC22D1, CKM, WDR35, LOC100128653, PLEKHA1, CCDC127
